Organism: Escherichia coli K-12
Source: Gene Ontology annotations
Aspect: molecular function
Evidence codes: EXP inferred from experiment; IEA electronic annotation

Genes annotated directly (3):
- pxpA: enables, EXP PMID:28830929; IEA
- pxpB: enables, EXP PMID:28830929; IEA
- pxpC: enables, EXP PMID:28830929; IEA

GO term: 5-oxoprolinase (ATP-hydrolyzing) activity
Catalysis of the reaction: 5-oxo-L-proline + ATP + 2 H2O = L-glutamate + ADP + 2 H+ + phosphate.
Identifier: GO:0017168
Parent terms: is a hydrolase activity, acting on carbon-nitrogen (but not peptide) bonds, in cyclic amides
